Gene set: nucleolar part
Species: Homo sapiens
Database: Harmonizome dataset GO Cellular Component Annotations 2015
Description: Any constituent part of a nucleolus, a small, dense body one or more of which are present in the nucleus of eukaryotic cells. It is rich in RNA and protein, is not bounded by a limiting membrane, and is not seen during mitosis. (Gene Ontology, GO_0044452)
Link: http://amigo.geneontology.org/amigo/term/GO:0044452
Set type: cellular component

Genes (54):
POLR2L, FBL, SIRT7, POLR1H, WDR36, RPP38, POLR1A, RPP30, SUMO1, POP5, POLR1G, TBL3, UTP18, MPHOSPH10, POLR1F, CDKN2AIP, TAF1D, RPP40, UTP4, POLR1B, POLR2K, SURF6, NOL6, HEATR1, CLEC3B,
TAF1B, RRP9, POLR1C, TAF1A, NOP58, GAR1, UTP6, POP7, POLR2H, IMP3, NOP56, POLR2E, POP4, POLR1D, FLNA, PES1, UBE2I, DKC1, NOL11, WDR3, UTP15, RRP7A, WDR12, IMP4, BOP1,
POLR2F, POP1, SNU13, POLR1E
